Organism: Homo sapiens
Source: DisGeNET, all sources
Class: Finding

Score 0.1 to 0.3 (17):
SLC25A4, CACNA1C, CAV3, DSC2, DTNA, GYG1, JUP, LMNA, PKP2, PLN, POLG, RYR2, TGFB3, POLG2, RRM2B, TWNK, CDH23

Disease: Ventricular Arrhythmia, CTCAE 5.0
UMLS: C4553764
